RNA splicing, via transesterification reactions
Schizosaccharomyces pombe, Gene Ontology annotations

Splicing of RNA via a series of two transesterification reactions.

Identifier: GO:0000375
Parent terms: is a RNA splicing
Child terms with annotated genes: RNA splicing, via transesterification reactions with guanosine as nucleophile (1); RNA splicing, via transesterification reactions with bulged adenosine as nucleophile (156)
Aspect: biological process
Evidence codes: IEA electronic annotation

Genes annotated directly (1):
- spf38 (U5 snRNP complex subunit Spf38): involved in, IEA

Further genes annotated to more specific terms (156):
aar2, bis1, bpb1, brr2, cay1, cbc2, cdc28, cdc5, cip1, cip2, cwf10, cwf11, cwf12, cwf14, cwf15, cwf16, cwf18, cwf19, cwf2, cwf20, cwf21, cwf22, cwf23, cwf24, cwf25,
cwf26, cwf28, cwf29, cwf3, cwf4, cwf5, cwf7, cxr1, cyp1, cyp7, cyp8, dbp2, dbr1, dim1, dre4, dsk1, fal1, frg1, gem6, gem7, gem8, gih35, gpl1, hub1, ini1,
lea1, lin1, lsm2, lsm3, lsm4, lsm5, lsm6, lsm7, lsm8, luc7, mnh1, msl1, mtf2, mtl16, mug161, mug174, ntr1, ntr2, prp1, prp10, prp11, prp12, prp16, prp17, prp18,
prp19, prp2, prp22, prp24, prp28, prp3, prp31, prp38, prp39, prp4, prp40, prp43, prp45, prp5, pwi1, rbm10, rbm17, rbm8, rna4, rns1, rsd1, rtf2, saf1, saf2, saf3,
saf4, saf5, sap10, sap114, sap14, sap145, sap18, sap49, sap61, sap62, sde2, sgt1, slu7, smb1, smd1, smd2, smd3, sme1, smf1, smg1, smn1, snp27, snu13, snu23, snu66,
spf30, spf31, SPOM_SPAC1952.06C, SPOM_SPAC222.18, SPOM_SPAC22E12.02, SPOM_SPAC25G10.01, SPOM_SPAC30D11.14C, SPOM_SPBC11C11.01, SPOM_SPBC428.12C, SPOM_SPBP4H10.16C, spp42, srp1, syf2, tcg1, tls1, uaf2, uap2, uap56, ubp10, usp101, usp102, usp103, usp107, usp108, usp109,
wbp4, wdr83, whi2, xap5, yip11, yip12
